Organism: Mus musculus
Source: Alliance of Genome Resources curated wild-type expression
Aspect: anatomical structure

Genes expressed here (34):
- Col17a1 (collagen, type XVII, alpha 1): (TS21, RNA in situ)
- Cxcl14 (C-X-C motif chemokine ligand 14): (TS21, RNA in situ)
- Dsc3 (desmocollin 3): (TS21, RNA in situ)
- Dsg2 (desmoglein 2): (TS23, RNA in situ)
- Gja1 (gap junction protein, alpha 1): (TS21, RNA in situ)
- Gjb2 (gap junction protein, beta 2): (TS21, RNA in situ)
- Hoxb13 (homeobox B13): (TS23, RNA in situ)
- Hs3st3b1 (heparan sulfate (glucosamine) 3-O-sulfotransferase 3B1): (TS21, RNA in situ)
- Igfbp2 (insulin-like growth factor binding protein 2): (TS21, RNA in situ)
- Isl1 (ISL1 transcription factor, LIM/homeodomain): (TS23, RNA in situ)
- Kcnab1 (potassium voltage-gated channel, shaker-related subfamily, beta member 1): (TS21, RNA in situ)
- Krt15 (keratin 15): (TS21, RNA in situ)
- Krt5 (keratin 5): (TS21, RNA in situ)
- Lef1 (lymphoid enhancer binding factor 1): (TS21, RNA in situ)
- Lhx4 (LIM homeobox protein 4): (TS23, RNA in situ)
- Meis1 (Meis homeobox 1): (TS23, RNA in situ)
- Mrps17 (mitochondrial ribosomal protein S17): (TS23, RNA in situ)
- Muc15 (mucin 15): (TS23, RNA in situ)
- Myl9 (myosin, light polypeptide 9, regulatory): (TS23, RNA in situ)
- Ndrg2 (N-myc downstream regulated gene 2): (TS23, RNA in situ)
- Nfib (nuclear factor I/B): (TS23, RNA in situ)
- Nr3c1 (nuclear receptor subfamily 3, group C, member 1): (TS23, RNA in situ)
- Plekhh1 (pleckstrin homology, MyTH4 and FERM domain containing H1): (TS23, RNA in situ)
- Prdm1 (PR domain containing 1, with ZNF domain): (TS21, RNA in situ)
- Rtn2 (reticulon 2 (Z-band associated protein)): (TS23, RNA in situ)
- Shox2 (SHOX homeobox 2): (TS21, RNA in situ)
- Six6 (sine oculis-related homeobox 6): (TS23, RNA in situ)
- Smoc2 (SPARC related modular calcium binding 2): (TS21, RNA in situ)
- Sostdc1 (sclerostin domain containing 1): (TS21, RNA in situ)
- Tcf7 (transcription factor 7, T cell specific): (TS23, RNA in situ)
- Tfap2b (transcription factor AP-2 beta): (TS21, RNA in situ)
- Tspan12 (tetraspanin 12): (TS23, RNA in situ)
- Upk3bl (uroplakin 3B-like): (TS23, RNA in situ)
- Usf1 (upstream transcription factor 1): (TS23, RNA in situ)

Structure: mesenchyme of male preputial swelling
Identifier: EMAPA:29226
Parent terms: is a male reproductive system mesenchyme; part of preputial swelling of male
